ABplppaaaap
Caenorhabditis elegans, Alliance of Genome Resources curated wild-type expression

embryonic cell

Identifier: WBbt:0006414
Parent terms: is a embryonic cell

Genes expressed here (3):
- egl-18 (Putative transcription factor egl-18): (Nematoda Life Stage, in situ reporter) PMID:11532911
- elt-6 (Transcription factor elt-6): (Nematoda Life Stage, in situ reporter) PMID:11532911
- ten-1 (EGF-like domain-containing protein;Teneurin-1;Tox-GHH domain-containing protein): (Nematoda Life Stage, in situ reporter) PMID:15936327
